WP_SHANK3_PATHWAY_INVOLVED_IN_PHELAN_MCDERMID_SYNDROME
Homo sapiens, MSigDB 2026.2.Hs, WikiPathways

SHANK3 pathway involved in Phelan McDermid syndrome

Exact source: WP5566

Members (34):
- ABI1 (abl interactor 1)
- ACTB (actin beta)
- ADGRL1 (adhesion G protein-coupled receptor L1)
- ARHGAP44 (Rho GTPase activating protein 44)
- ARHGEF7 (Rho guanine nucleotide exchange factor 7)
- BAIAP2 (BAR/IMD domain containing adaptor protein 2)
- CAMK2A (calcium/calmodulin dependent protein kinase II alpha)
- CDC42 (cell division cycle 42)
- CTNND2 (catenin delta 2)
- CTTN (cortactin)
- DBNL (drebrin like)
- DLG4 (discs large MAGUK scaffold protein 4)
- DLGAP1 (DLG associated protein 1)
- GRIA1 (glutamate ionotropic receptor AMPA type subunit 1)
- GRIA2 (glutamate ionotropic receptor AMPA type subunit 2)
- GRIN1 (glutamate ionotropic receptor NMDA type subunit 1)
- GRIN2B (glutamate ionotropic receptor NMDA type subunit 2B)
- GRM1 (glutamate metabotropic receptor 1)
- GRM5 (glutamate metabotropic receptor 5)
- HCN1 (hyperpolarization activated cyclic nucleotide gated potassium channel 1)
- HOMER1 (homer scaffold protein 1)
- HRAS (HRas proto-oncogene, GTPase)
- ITGB1 (integrin subunit beta 1)
- ITPR1 (inositol 1,4,5-trisphosphate receptor type 1)
- LZTS3 (leucine zipper tumor suppressor family member 3)
- MAP3K7 (mitogen-activated protein kinase kinase kinase 7)
- PAK1 (p21 (RAC1) activated kinase 1)
- RAP1A (RAP1A, member of RAS oncogene family)
- SHANK3 (SH3 and multiple ankyrin repeat domains 3)
- SHARPIN (SHANK associated RH domain interactor)
- SPAAR (small regulatory polypeptide of amino acid response)
- SPTAN1 (spectrin alpha, non-erythrocytic 1)
- SYNGAP1 (synaptic Ras GTPase activating protein 1)
- TAB2 (TGF-beta activated kinase 1 (MAP3K7) binding protein 2)
